# pyrimidine ribonucleotide salvage

Organism: Danio rerio
Source: Gene Ontology annotations
Aspect: biological process
Evidence codes: ISS sequence or structural similarity

The pathway by which pyrimidine bases or pyrimidine ribonucleosides from pyrimidine nucleotide breakdown are converted back to pyrimidine ribonucleotides. The salvage pathway is important where there is no de novo pyrimidine nucleotide biosynthesis.

Genes annotated directly (1):
- nme6 (NME/NM23 nucleoside diphosphate kinase 6): involved in, ISS

Further genes annotated to more specific terms (7):
- si:ch211-243j20.2 (si:ch211-243j20.2)
- uck1 (uridine-cytidine kinase 1)
- uck2a (uridine-cytidine kinase 2a)
- uck2b (uridine-cytidine kinase 2b)
- uckl1a (uridine-cytidine kinase 1-like 1a)
- uckl1b (uridine-cytidine kinase 1-like 1b)
- upp1 (uridine phosphorylase 1)

Identifier: GO:0010138
Parent terms: is a pyrimidine ribonucleotide biosynthetic process; is a pyrimidine nucleotide salvage
Child terms with annotated genes: UMP salvage (7); CTP salvage (6)
